# normal growth on echinocandin

Organism: Schizosaccharomyces pombe
Source: PomBase single-locus phenotype annotations

A phenotype in which vegetative cell population growth is normal (i.e. indistinguishable from wild type) in a medium containing an echinocandin.

Genes whose perturbation gives this phenotype (6):
- bgs2 (spore wall 1,3-beta-glucan synthase catalytic subunit Bgs2): bgs2::his3 (disruption, Null, cell growth assay) PMID:11069657; bgs2+ (wild_type, Overexpression, cell growth assay) PMID:11069657
- mok11 (cell wall alpha-1,3-glucan synthase Mok11): mok11delta (deletion, cell growth assay) PMID:16420355
- mok13 (cell wall alpha-1,3-glucan synthase Mok13): mok13delta (deletion, cell growth assay) PMID:16420355
- chs1 (chitin synthase I): chs1delta (deletion, cell growth assay) PMID:10632879
- mok12 (spore wall alpha-1,3-glucan synthase Mok12): mok12delta (deletion, cell growth assay) PMID:16420355
- mok14 (spore wall alpha-1,4-glucan synthase, meiotic Mok14): mok14delta (deletion, cell growth assay) PMID:16420355

Identifier: FYPO:0004892
Synonyms: normal cell population growth in presence of echinocandin; normal cell population growth on echinocandin; normal vegetative cell population growth on echinocandin
Parent terms: is a normal vegetative cell population growth
